cyclothiazide
Homo sapiens, DSigDB

Evidence: approved drug, ChEMBL activity

Targets (1):
- RECQL (RecQ like helicase): Potency 11220.2 nM
